Gene set: Other benign neoplasm of uterus
Species: Homo sapiens
Database: Enrichr library PheWeb 2019
Set type: genes mapped to variants associated with a trait
Resource: http://pheweb.sph.umich.edu/

Genes (23):
- AC108868.1
- AGTPBP1 (ATP/GTP binding carboxypeptidase 1)
- ATP9B (ATPase phospholipid transporting 9B)
- CACNA2D3 (calcium voltage-gated channel auxiliary subunit alpha2delta 3)
- CHORDC1 (cysteine and histidine rich domain containing 1)
- ERBB4 (erb-b2 receptor tyrosine kinase 4)
- FAT3 (FAT atypical cadherin 3)
- FGF14 (fibroblast growth factor 14)
- GAREM1 (GRB2 associated regulator of MAPK1 subtype 1)
- GAS6 (growth arrest specific 6)
- GLUL (glutamate-ammonia ligase)
- GNAI1 (G protein subunit alpha i1)
- IER3 (immediate early response 3)
- IRX3 (iroquois homeobox 3)
- MEP1B (meprin A subunit beta)
- NFIB (nuclear factor I B)
- OR10J1 (olfactory receptor family 10 subfamily J member 1)
- RAB6C (RAB6C, member RAS oncogene family)
- SGCG (sarcoglycan gamma)
- SI (sucrase-isomaltase)
- SLC7A2 (solute carrier family 7 member 2)
- SPANXN3 (SPANX family member N3)
- SPRY2 (sprouty RTK signaling antagonist 2)
